Transcription factor: Batf (basic leucine zipper transcription factor, ATF-like) (part 2 of 4)
Species: Mus musculus
Database: TFLink, small- and large-scale evidence

Targets, continued:
Rnf135, Ptpn9, Susd6, Hscb, Tmem220, Cd44, Mxd1, Shf, Fnbp1, Wdfy1, Pcnx1, Gtpbp3, Pign, Son, Ndc1, Sertad1, Fam168b, Siae, Ubac2, Pdzrn3, Mis12, Gm2663, Ccdc50, Zfp605, Trim34a,
Cfb, Lgals7, B3glct, Qng1, Rbm42, Dgcr2, Snx29, Mtco1, Slc29a3, Or2h2, Fignl1, Fbxl18, Lacc1, Mapk11, Mthfsd, Ppp1r10, Lmbr1l, Ets1, Relt, Usp16, Arsa, Mpst, Pacs1, Clk1, Tm9sf4,
Cpne4, Tfe3, Mcm7, Cntrl, Knl1, Dohh, Cpox, Prkca, Mettl2, Lekr1, Vamp8, Phf12, Irak2, Tom1l1, Rpl7a, Banp, Gtf2f1, Bcl2l13, Slc13a3, Igkv2-112, Cdt1, Ap1m1, Mthfr, Tesk1, Cpap,
Gm37389, Nme3, Dbnl, Nsmce1, Hinfp, Adam10, Mettl8, Cenpk, Dmpk, Atp13a2, Commd1, Cd40, Anln, Ppp4r3a, Nuak1, Ankhd1, Eif4ebp1, Etfdh, Stk36, Hdhd2, Tmc6, Nagpa, Sptlc1, Cdk5r2, Lcorl,
Ap2m1, Mga, Insyn1, Creb3l2, Arhgef3, Sharpin, Gabpb2, Pigs, Rassf8, Gm10644, Pter, Plaat5, Aldoa, Ccdc138, Gch1, Lonp1, Cnot10, Erbin, Reck, Med16, Dhx16, Necap1, Zfp395, Ice2, Pjvk,
Sltm, Ddx6, Zranb1, Mul1, Gfus, Kifap3, Smg6, Cetn3, Bcl2l11, Cox7b, Lrrc2, Ythdf3, Ccdc9, Slc22a15, Agpat3, Zmym4, Pabpc1, Snapc5, Prr5l, Armcx5, Drg2, Acer2, Bbof1, Sgcg, 4930519G04Rik,
Fam151b, Prkar1b, Zbtb10, Mafa, Plk4, Cdk9, Odf2l, Khdc1a, Osgepl1, Tab1, Inpp5e, Calhm6, Auh, Akr1a1, Pithd1, Slain1, Etv5, Zfp558, Wdr59, Tafa3, Arhgap8, Gm28372, Trim12a, Fam3a, Slc45a4,
Coro2a, Ncbp1, Ankrd34b, Rars1, Xpot, Creb3, Rhbdl3, Tanc2, Nsun6, Oxsr1, Xk, Gramd1a, Erlin1, Ten1, Tpgs2, Ero1b, Gmps, Gfpt2, Rpsa, Cpsf1, Trpm4, Ubb, Rnf207, Usp34, Adat3,
Smad1, Saal1, Gtf2b, Mrpl53, Rrad, Elf1, Vps33b, Tmem170b, Selenoo, Slc25a3, Bri3bp, Exosc2, Tbc1d1, Pdhx, Banf2, Rhot2, Cxcl2, Adprm, Mvk, Ccdc160, Rpgr, Smim14, Siah1a, Tmem35a, Fhit,
Orai1, Pcmt1, Fuca1, Gls, Zfp319, Rab1b, Cdc40, Serinc3, Casp7, Nphp1, Krabd3, Wdr25, Sae1, Plod1, Wdsub1, Cd84, Coq2, Bloc1s1, Eif1a, Ier5l, Rpl12, S100pbp, Zcchc8, Dynll1, E130208F15Rik,
Cd53, Atp6v0a2, Gm10941, Lbr, Gm9949, Pmepa1, Nek2, Nup153, Pnrc1, Sir2l1, Nme5, Mtfr2, Fads6, Ifi30, Cstdc4, Tbcd, Ca2, P2rx2, Cpne1, Nrxn2, Acss2, Nek6, Cwc25, Hmx3, Mlx,
Angptl4, Zdhhc16, Sdhd, Scaf1, Wdr36, Zfp91, Vmp1, Synrg, Gtf2i, Surf2, Tspyl3, Ttyh2, Yeats4, Abca2, Kctd3, Vpreb1a, Zfp26, Ablim2, Mrps22, Fam124a, Prx, Catip, Dusp16, Zkscan6, Atl1,
Txndc9, Bmi1, Wipf2, Kdm3b, Kif2c, Pip5kl1, Tbc1d9b, Nsfl1c, Mtnd6, Riox1, Cnot6, Golga2, Bcl2l15, Rasgrp1, Prkab2, Fam222b, Gaa, Gsk3b, Bcorl1, Eif2d, Rapgef6, Nsmf, Btf3, Rsf1, Rapgef1,
Traf3ip3, Cfap299, Ccdc71, Taz, Miip, Cenpi, Or2y1f, Zyg11b, Tmem121, Asphd1, Insig1, Nudt5, Jund, Plxdc1, Vrk3, Slc25a28, Mdc1, Pik3c3, Grk5, Mc5r, Nsg2, Pfkp, Carf, Arfgef1, Supt20,
Dock8, Cdkl5, Greb1, Fut2b, A930033H14Rik, Cars2, Cttn, Washc4, Mex3a, Adipor1, Tspan4, Ipo7, Preb, Mcrip2, Trpt1, Mrps21, Atn1, Ighv8-4, Snx19, Agbl3, Bod1, Cdca7, Pomt1, Tfap4, Ror1,
Zfp770, Arpc2, Ccl20, Il23a, Manba, Bst2, S100a5, Atp1b2, Zfp708, Rfc5, Cnksr1, Qsox1, Zfp593, Gm5464, Ap3d1, Igkv14-130, Prag1, Sidt1, Jmjd1c, Lin52, Nek11, Sh3glb2, Dnase1l1, Hnrnpm, Brd3,
Pja1, Tnfrsf9, Fam50b, Guk1, Pstpip1, B4gat1, Gna13, Ubn1, Dyrk2, 1810062G17Rik, Mrps35, Ep300, Glt8d1, Plk2, Fxyd5, Ube2v1, Aqp11, Katnip, Itpkb, Sqor, Tasor2, Nup210, Exoc5, Ctdsp2, Pear1,
Zfas1, Or52b4, Jade1, Ldlrap1, Baalc, Gltp, Atp5mk, Prorsd1, Kiss1r, Prkcq, Sema6c, Drg1, Zscan21, Ndufaf3, Pex6, Polk, Zbtb11, Itgal, Ncoa5, Ptdss1, Tlr12, Haus2, Mertk, Hic2, Vps18,
Tssc4, Laptm4a, Sapcd2, Ell3, Adprh, Gpr137c, Uckl1, Txndc15, Tpt1, Ggnbp1, Mrps7, Ranbp6, Gimap5, Utp14a, Rhob, Rps5, Tnf, Trmt61a, Ckap2, Fbxl8, Bod1l, Mlxip, Pkd1, Eif2a, Samd1,
Glipr2, Lactb, Stard3, Prr12, Rep15, Ciao1, Mbtd1, Zfp825, Slc25a51, Rnd3, Ttc39a, Emc3, Tmem243, Fcgr2b, Vac14, Ppp2r5d, Alkbh1, Gpnmb, Acat1, Casp9, Gpn3, Pitrm1, Syn1, Golgb1, Gins1,
Fam89a, Vta1, Mapk8ip3, Spta1, Snx6, Cant1, Fcgr3, Dcaf7, Wdcp, Acox1, Scarb2, Spaca9, Rnf146, Garin3, Calcrl, 1700028K03Rik, Fmo4, Gatc, Sanbr, Sv2c, Memo1, Aplf, Ptcd1, Slc24a4, E2f2,
Utp25, Dcph1, Tnpo3, Scn1a, Tmem62, Wdr19, Ctc1, Uqcc3, Pbdc1, Zfp830, Nr1h3, Osbpl5, Tyw5, Rasl11a, Lats2, Cd2bp2, Smg8, Pgk1, Rps20, Oosp1, Fam20b, Gpr132, Rcan3, Kntc1, Cep295,
Itpripl1, Gabrr2, Spin1, Cpsf3, Clk4, Grina, Cyth2, Itgav, Nr4a2, Tarbp2, Mageb3, Cd300lb, Fv1, Commd1b, Dusp3, Plekhg5, Nudt14, Afg2a, Trbj2-1, Palm3, Ubp1, Med13, Ube2d2a, Ptges3l, Fbxl16,
Me2, Tsfm, Slc35b4, Zfp174, Cox19, Gphr, Cdk8, Rps2, Prpf4, Ankra2, A930003A15Rik, Pdcd2l, Haus5, Or2w25, Ndufa11, Mns1, Gfod1, Rpap1, Acyp1, Hps5, Mr1, Klhl36, Polr1b, Supt6, Cd300a,
Praf2, Atxn7l1, Pex14, Bphl, Prpf31, Pigc, Tcf25, Mtnd4l, Psmc3ip, Tmed7, Crygn, Mgat4f, Vma22, Magoh, Npat, Zmynd11, Mfsd2a, Adamtsl2, Usp5, H2bc3, Dlat, Slc7a14, Gys1, Agl, Mthfd1,
Cmtm6, Rap2c, Pdxk, Nek4, Kcnk7, Timm23, Snu13, Mpzl1, Ipo5, Taf10, Ncoa7, Ipcef1, Dnajb4, Dop1a, Daam1, Hmgb1, Pgam1, Zfp93, Zfp184, Polr1d, Zfp3, Rusc1, Ctsh, Gabarap, Psmg3,
Caskin2, Zbed6, Zfp383, Myrf, Eda2r, S100a10, Dnase2a, Twf2, 4933427D14Rik, B9d2, Aldh4a1, Srsf3, Tars1, Armh1, Rad23a, Phf11a, Cox20, Fzd6, Tor2a, Tcf19, Hemgn, Dbt, Atp5f1c, Cdk5rap3, Etfb,
Ndufb4, Hcfc1, Gm29094, Gapvd1, Pwp1, Pum3, Rab2b, Golm2, Osbpl7, Pax1, Dhrs7, Cldn12, Armcx6, Ltbp2, Zbtb17, Kdsr, Atp2a2, E2f1, Xtbd1, Fdps, Pou6f1, Yju2, Flywch2, Cat, Prdm9,
BC049762, Zfp691, Haus6, Slco5a1, Fhl3, LTO1, Kin, Prrt1, Gpr146, Prob1, Rheb, Trim56, Dnajb6, Tm2d3, H2bc7, Crat, Trbv3, Flvcr2, Icam1, Stard9, Tmem278, Prelid3b, Epha2, Katnal1, Ptges2,
Spag11, Dido1, Rhoh, Lsg1, Rhpn1, Rufy4, Fryl, Cdc37, Mfap3, Osgep, Cwf19l1, Spats2, Mboat7, Tfb2m, Fastkd5, Zfand4, Scmh1, Gdpgp1, F8a, Osr2, Zfp637, Slc35d2, Ano7, Dstyk, Mtmr10,
Rbm15, Mzf1, Rfc1, Hyou1, Slc12a9, Angptl2, Nipsnap3b, Samd4, 2210016L21Rik, Prn, Otud7b, Nop16, Slc16a6, Dnaaf19, Hdgfl2, Tnfaip8l1, Uba7, Xpo6, Zfp27, Hdac1, Tmem94, Txndc11, Nfrkb, Odad1, Sncb,
Zbtb18, Sgk3, Arid1a, Prim1, Tsc22d3, Hmbox1, Luc7l3, Poc1a, Syncrip, Or51r1, Hipk1, Zfp942, Ganab, P2ry13, Gm17324, Rasgrp3, Uqcc6, Ptk2, Nudc, Ssh2, St3gal6, Adamts10, Isoc2a, Grin3a, Odad3,
Mecr, Snx15, Mcrip1, Wbp2, Rps8, Ppp1r3e, Tmem175, Ankrd34a, Angel1, 1810010H24Rik, Mkks, Retreg1, Map3k6, 1700056E22Rik, Arfgap3, Tspyl2, Dennd3, Mrpl39, H2-Q7, Mybl2, Mynn, Eif2b1, Mrs2, Net1, Castor2,
Dctn5, Hsh2d, Kctd10, Fam78a, Mroh8, Vezt, Hmox2, U2af1, Nabp2, Cfap126, Ypel3, Slc25a27, Epc2, Cfap44, Kif5c, Fdxacb1, Lrriq3, Srf, Klhl12, Mid2, Srp68, Cd247, Lars2, H2aj, Ca15,
Gpx4, Stxbp4, Ubl3, Fam219b, Ptgir, Rpl32, Sh3bp4, Fbxw11, Gpatch1, Map2k6, Rdh14, Cfap97d1, Yeats2, Wfdc21, Klhl7, Dpp7, B9d1, Eme1, Crybg1, Ppat, Catsper2, Blm, Atrip, Col27a1, Cdipt,
Tbca, Ube2i, Ckap2l, Chd8, Uts2b, Asb7, Hoxc10, Hemk2, Rcor3, Cltc, Dst, Cc2d1b, Armc6, Phpt1, Odaph, Trdmt1, Eln, Usp22, Ccnb1, Nkg7, Slc39a6, Zfp592, Lrch4, Dpcd, Bcl7c,
Zfp788, Rnf182, Snai1, Nat3, Znhit3, Tmem223, Cabyr, Pten, Npc1, Fam120b, Hycc2, Dtwd2, Dgat2, N4bp2, Kat5, Slc49a4, Drc3, Klrc1, Rft1, Tmie, Chmp2a, Tmem151a, Qpctl, Pcif1, Amer3,
Smim20, Trim12c, Icam2, Baz2a, Cip2a, Trappc9, Fanci, Fpr3, Adam3, Cabp2, Rint1, Zfp451, Tmem217, Diaph3, Klhl42, Gnaq, Ndufv3, Sipa1l3, Rnf122, Kyat1, Fundc2, Cdk13, Slc25a10, Ppp1r2, Smc4,
Bcap31, Cyb5r1, Mfsd1, Taf12, Mfge8, Uty, Zc3hc1, Tsr2, Tyms, Pfkfb3, Fbl, Tssk6, Tmem164, Ndfip2, Flt3l, Tmem14c, Carm1, Plekha5, Speer1d, Polh, Tipin, Zfp277, Nadsyn1, Ddit4, Chd4,
Sec22a, Lipt1, Csta2, Hadhb, Abhd15, Atg14, Polr1e, Zfp260, Hey2, Calhm2, Foxk2, Rbm26, Ankrd40, Cyp20a1, Gatd3a, Crtc3, Mogat1, Hmces, Ampd2, Otub1, Map3k12, Rmdn3, Hmgn3, Mrpl55, Ube2a,
Scrn2, Pde5a, Snrpf, Crot, Mff, Mta2, Zfp324, Taf15, Zcchc7, Kif3a, Phax, Ass1, Idi1, Zfp493, S100a1, Marchf7, Cct7, Retreg2, Rnaseh1, Slc7a7, Fbxo24, Colgalt1, Ccdc47, Fgd6, Cyb5r3,
Ppme1, Cnppd1, Prpf40b, Traj47, Nbdy, Serpinc1, Tef, Trappc6a, Slc9b2, Clcn4, Mak16, Map6, Itgb5, Mrpl43, Trp53i11, Prkar1a, Zfp617, Smarcad1, Baiap2, Smyd1, N4bp1, Paqr9, Pa2g4, Pax2, Tsn,
Uchl5, Fstl1, Stat5a, Hyal2, Amigo2, Ift80, Zfp473, Gid8, Zfp677, Iqcb1, Tnfrsf23, Tespa1, Uba6, Igkv11-125, Eri3, Zfp280d, Txlnb, D430041D05Rik, H2-Q10, Acd, Gm28043, Rnf144b, Tbc1d8, Gpbp1, Tmt1a,
Nuf2, Syt12, Btbd7, Fam114a2, Sac3d1, Pex10, Cldn10, 1700001O22Rik, Zmynd8, Avl9, Lrrc61, Eme2, Gpd1l, Mtmr3, Nmbr, Rgl1, Trim2, Ranbp2, Prpf38a, Spo11, Cst3, Pofut1, Il2, Fam185a, Xrn1,
Tsacc, Acad9, Poldip2, Ntaq1, Cenpp, Fhad1, Wars2, Snx20, Cep135, Erich1, Mlf1, Ccnh, Akirin2, Slc14a1, Rsph9, Micos13, Nop9, Trappc2l, Wrap53, Minar1, Srpra, Atp6v0d2, Arap1, Hgh1, Mei4,
Aldh7a1, 4930523C07Rik, Pdcd2, Napepld, Mcur1, Nup42, Calu, Pak1ip1, Apaf1, Eif1b, Slx9, Pnrc2, Xpo4, Snrpa1, Limd1, Pced1b, Bcl2a1c, Mob3b, Caap1, Cldn4, Dnm1, Tmem38a, Tatdn1, Mafg, Rbpj,
Slc8b1, Catsperd, Med12, Gga1, Ifi209, Rab21, Tlcd1, Mrpl22, Tigd3, Snx25, Kdelr2, Psmd6, Dync1li2, Pgghg, Cx3cr1, Mims2, Satb1, Scai, Napa, Blcap, Dvl2, Tbc1d10a, Stk3, Thap2, Alkbh4,
Bcor, Zfp287, Api5, Pxk, Wdr5b, Ppa2, Pou2f1, Egr3, Lias, Deptor, Ogfod2, Kcnk5, Dars1, Larp1b, Sirt4, Gm10778, 1110004F10Rik, Xylt1, Pex11b, Taf1b, Pex16, Zfp874a, Pggt1b, Arhgap9, Mgll,
Polr2k, Usp24, Dnaaf1, Zfp397, Zdhhc13, Atp1b3, Arf6, Rhebl1, Cpped1, Kdm1b, Wbp1, Gm20390, Mocos, Lsr, Trmt1l, Cd68, Ubap2l, Hnrnpr, Zfp974, Itgax, Zfp628, Xndc1, Ttpal, Defb30, Smarcd2,
Ttk, Cript, Rgs1, Gask1b, Cdk16, Abce1, Sdhc, Dut, Erp44, Nprl2, Amn1, Chchd6, Ddx49, Ccdc60, Ro60, Ankrd55, Mcoln2, Adam9, Pdia6, Srrm1, Sdk1, Esyt3, Ston1, Spata7, Ptch1,
Hnf1b, Calm2, Grhpr, Ncaph2, Pold1, Rab11a, Ice1, Tmem216, Grm6, Dnali1, Hoga1, Ralgps2, Spem2, Topbp1, Tmem42, Arhgap40, Iqgap3, Ankrd46, Cited2, Cd93, Slc43a3, Def8, Rbm4b, Trim23, C1qbp,
Ago3, Wrn, Mapk3, Mad2l2, Ankle2, Chrnb1, Phf23, Rpl14, Rps4x, Prkag2, Mrpl58, Mzt2, Hacd1, Smyd5, Rab37, Cisd2, Fan1, Susd3, Siglec5, Ppm1m, Srgap2, Scly, D17H6S53E, Rnf6, Ifnlr1,
Tex264, Hspa14, Pgap2, Lpar5, Rassf5, Sla2, Foxo6, Qtrt1, Ist1, Ergic3, Pot1a, Dlec1, Mideas, Fbxl12, Scnm1, Kctd13, Rfc2, Rdh5, Syne3, Trim16, Ahctf1, Pola2, Ppm1h, Slc25a39, Gclc,
Prkacb, Pmpca, Gpc5, Leng8, Dhfr, Bmp1, Xrcc6, Phldb3, Egln3, Pno1, Ighv14-3, Ndor1, Map3k7, Stra6, Bicd1, Dpy19l4, Tusc2, Rnf216, Ephb3, Atg16l2, Eif3j2, Pacrgl, Clec2l, Il22b, Ugt1a6a,
Kdm6b, Cipc, Adra1b, Mettl17, Entpd5, Prkn, Alkbh8, Elp4, Zfp472, Prkcz, Ptp4a1, Surf1, Eif2ak3, Zfp759, Pigz, Tpcn1, Nmt2, Zfp975, Zfp1, Afap1l2, Ca12, Itm2b, Atg101, Itgb3bp, Ica1l,
Nptn, Ints9, Traj49, Fut10, Pskh1, Glmp, Patj, Sox17, Shpk, Vamp5, Poglut1, Gm16253, Tmem248, Zcchc9, Osbpl9, Rftn1, Zc3h15, Nup85, Pold3, Zfp786, Ung, Cmtr1, Ubxn4, Eya3, Mllt10,
Mob1a, Wdr73, Ccdc71l, Chp1, Sting1, Abcb4, Pdp2, Eif3c, Trp53bp2, Unkl, Serp1, Nek1, Anapc2, Khdc1c, Orc4, Mstn, Sun1, Gramd4, Malt1, Nsd2, Cd79a, Plxnd1, Parl, Ahcy, Eipr1,
Dhx30, Fchsd2, Apeh, Map3k8, Pomgnt1, Cdc42bpb, Ash2l, Cldn34c1, Lysmd1, Psrc1, Gbp7, Tax1bp3, Gga3, Btg2, Rps27, Ptprc, Mtnd1, Atg4d, Zfyve16, Tnfrsf1a, Rrp8, Pdxdc1, Ak2, Fkbp7, Ric8b,
Zfp664, Rab32, Slc71a2, Srebf2, Chst11, Fam228b, 1500011B03Rik, Scamp4, Taf8, Ccdc28b, Kat6b, Cap1, Gtf3c5, Cib1, Aspscr1, Rccd1, Zfp758, Map3k9, Proser1, Shcbp1l, Atxn10, Suco, Cxcr4, Chchd2l2, Rc3h1,
Lrch1, Ank, Ipmk, Pi4k2b, Tubb2a, Zbp1, Chit1, Dhx35, Adss2, Borcs8, Dap3, Adss1, Dhx40, Slc48a1, Gnb1, Mplkip, Derpc, Wipi1, Tmem119, Dcun1d1, Eef1akmt3, Fn3k, Zbtb26, Junb, Gm9936,
Tmub2, Slc26a11, Apcs, Hspb7, Spmip2, Purb, Lamtor3, Zscan12, Tmem232, Zfp710, Cnnm4, Fcer2a, Gfm2, Kctd21, Pdcd7, Sin3b, Dhcr7, H2bc18, Abhd4, Ankrd16, Ybx2, Sik3, Ptov1, Acvr1c, Ube2m,
Tmprss6, Samtor, Umps, Xrcc3, Ebf4, Eif1, Wac, Btc, Myoz2, Ankrd39, Phb1, Zc3h12c, Nrm, Nsmce2, Atxn7l2, Stard10, Tnip1, Ufd1, Bend5, Dhx9, Man1a2, Alg12, Dynlt1, Pdk2, Mmp12,
P4ha2, Septin14, Cep85, Kif5b, Stk17b, Birc2, Nudt4, Ets2, Bola1, Serpinb6b, Tut1, Brsk2, Cops3, Nsf, Pdha1, Pkn1, Pecam1, Inpp5a, Ccdc184, Dnal4, Rps6ka4, Maml3, Hnrnpk, Pyurf, Gm26596,
Trim39, Ciao3, Cep72, Kctd7, Ankrd54, Trappc6b, Nacc1, Loxl3, Ghdc, Sh3bgrl3, Nr5a1, Fads2, Prr13, Cd200r1, Usp31, Krr1, Atp13a1, Ap3s1, Cnot12, Pde4d, Mitf, Smox, Tpd52l2, Traj39, Usp37,
Gnaz, Abr, Sec22c, Nucleolin, Zdhhc7, Snap23, Coro1b, Smim15, Slc7a1, Stx16, Ankrd13c, Elmod2, Nfatc3, Mblac2, Ssr3, Chchd7, Map3k2, Ddx3x, Psip1, Chmp1a, Vegfb, Psmc5, Frat1, Bnip3l, Adora2a,
Bend3, Babam1, Sergef, Zcchc4, Abca7, Secisbp2, Ogg1, Fbxl21, Kdm7a, Gdap2, Rps27l, Fbxo17, Atrnl1, Pik3cb, Adk, Tsc22d4, Gm19684, Plscr2, Mtx2, Camkk1, Adh1, Gapt, Cdk2ap2, Ubc, Sgo2,
Spr, Rela, Actr1b, Cracr2a, Slc39a9, Aip, Prpf40a, Isg15, Trav10n, Rps24, Cd200l1, Psma3, Otub2, Pogk, Kpna7, Tmem128, Clk2, Myrip, Anxa4, Sbk2, Paqr4, Atg12, Cox6a1, Ctr9, Phxr2,
Pknox1, Tmppe, Lemd2, Gemin7, Tle3, Map4k3, Pole2, Cd37, Brwd3, Fcrl5, Zfp595, Smad2, Il7r, Cd96, Spryd4, Acly, Mcmbp, Aadacl2fm3, Myb, Ptcd2, C1d, Rnf25, Sipa1l1, Lpin3, Abi1,
Tubb6, Gmeb2, Nprl3, Nck2, Marveld3, Tymp, Dab2, Wdr70, Grb2, Trim3, Slc12a6, Dnai3, Uqcrq, Dtnb, Vps29, Trmt1, Gimap4, Ccni, Septin1, Tnrc6b, Gimap6, Cpne2, Sult2b1, Mapkapk2, Xrra1,
Med28, Ireb2, Sh3bp2, Ppip5k2, Srsf10, Slc7a11, Lin28a, Vav1, Apool, Med27, Ddrgk1, Fbxo34, Runx3, Il2rb, Lcmt1, R3hdm1, Ift140, Mettl1, Prkcsh, Irf6, Plcxd2, Vwf, Sgsm3, Tspan31, Stom,
Isl2, Rpl35a, Ipo13, Rabepk, Btbd2, Tomm7, Cd2ap, Rps12, Xrcc2, Sox12, Osbpl1a, Tln1, Spag7, Ifng, Trmt10a, Pdk1, Arsb, Fam171b, Srfbp1, Sec24c, Hspa1b, Hsf2bp, Zfp866, Dhx34, Phf7,
Get3, Pxylp1, Rpl22, Nudt7, Dcaf8, Fntb, Ttyh3, Ociad1, Alkbh5, Atp2b4, Reps1, Taf3, Tbc1d20, Ahsa1, Ribc1, Col18a1, Rps16, Gstm1, Bud23, Gnpat, Eif2s1, Fchsd1, Nutf2, Bin2, Zfp512,
Rplp2, Slc9a2, Golga4, Ccnk, Nup188, Mrps34, Noc2l, Mrpl33, B3galnt1, Ercc6l2, Tm7sf3, Arl6, Pdzd8, Zfp160, Fmc1, Atp6v1h, Ndufs5, Ube2c, Csde1, Prrc2a, Il17f, Pitpna, Mmab, Acbd6, Tsnax,
Rhobtb2, Tmem69, Casp2, Zwint, Entpd3, Rnf138, Abl2, Rsbn1, Hsd11b1, Mpp2, Upf1, Zfp429, Atp23, Faap24, Gm15517, Nr1d2, Ripk1, Gm11110, Tapbp, Ccdc171, Itprid2, Gadd45b, Trim14, Rmnd5a, Rragc,
Rsrc2, Mto1, Lysmd3, Gsto1, Dll1, Skp2, Mrpl2, Tgfbr3, Hira, Pias4, Dnajc9, Sp3, Skic8, Telo2, Arhgef10l, Reep3, Wfdc11, Mt3, Glis3, Rab5c, Vcam1, Qtman, Kdm5b, Tma7, Anapc13,
Clasp2, Actr8, Txndc5, Rnf187, Stip1, Zfp280c, Crispld2, Diaph1, Socs1, Fstl4, Cnot6l, Zfp113, Slc12a2, Usp10, Twf1, Ctdspl, Mnmip1, Dcaf1, Ermn, Dnajc17, Ndfip1, Ywhab, Zfp46, Nkx2-2, Rnf166,
Clk3, Brcc3, Nup50, Psmb7, Asb3, Zfp948, Tada2b, Efcab14, Cd81, Atf6b, Fxyd6, Litaf, Metap1, Meak7, Mrps26, Fcho2, Secisbp2l, Gna11, Ppil3, E2f5, Panx1, Gbf1, Rfx2, Ramacl, Zfp667,
Gse1, Birc3, Ifngr2, Arl8a, Lgmn, Ccl26, Sytl1, Cntnap5c, Hps1, Sec62, Coasy, Acsl6, Sgip1, Aptx, Cwc22, Ifna1, Ntn5, Rpl19, Rps6ka1, Tgif1, Ado, Gpd2, E030030I06Rik, Rfwd3, Vrk2,
Cish, Cnpy4, Ccdc59, Med10, Tmem35b, Uspl1, Zp1, Siva1, Egr4, Zfp446, Fndc3a, Sec16b, Rnf111, Rad54l2, Phtf2, Oas1b, Tkt, Creb5, Slc25a25, Cebpb, Sgcb, Clpb, Pin1, Nop53, Tcof1,
Zmym3, Lyst, Mnd1, Snrpd1, Mib1, Dedd2, Gimap8, Pcnp, Slc37a3, Rit1, Use1, Parp10, Ifi213, Papss1, Fastk, Ccdc51, Hsp90ab1, Vapa, Srsf9, H13, Ranbp17, Mmaa, Tbc1d25, Tuba8, H2ac20,
Plekhf2, Zfp119b, Mia2, Naa15, Trim69, Pygb, Ttll11, Abcb1b, Unc13d, Tmem245, Evi2b, Slc27a4, Milr1, Atcay, Tmem161b, Ccl27a, Jmjd7, Hrob, Nlrx1, Slc29a1, Cd200r4, Ppp5c, Arrdc3, Vps28, Thyn1,
Eif3a, Zfp217, Copg2, Ddx52, Kbtbd11, Traf7, Bbs10, Esco2, Ywhag, Gm10961, Aco1, Ppp3cb, Traj22, Ints8, Tnks2, Mrpl24, Mapk1ip1, Alkbh3, Wnt11, Crk, Inafm1, H2-D1, Mt-Cyb, B2m, Trim35,
Efl1, Catsperg1, Slc67a2, Disp1, Utp11, Ythdc1, Isg20l2, Ephb6, Rer1, Crnkl1, Dcp1b, Homer3, Cyba, Doc2b, Srrt, Anks3, Slfn14, Larp4b, Dnaja2, Themis2, Dcdc2a, Prkd3, Pex1, Cept1, Ptges3,
Idh3b, Thnsl1, Tifab, Uxs1, Dcaf13, Msh5, Ints7, Mpg, Slc7a3, Tapbpl, Atp5mc1, Syk, Tbc1d19, Cmc1, Zfp598, Tnp2, Prdx1, Fam124b, Med13l, Slc3a2, Gabpa, Capzb, Kif23, Wwp1, Irf2bp1,
Hrh4, Gtpbp8, Trp53bp1, Prmt3, Lyrm4, Tent4a, Disp2, Pip4k2a, Usp20, Tmem87b, Zfp251, Sik1, Yipf1, Zmat2, Rhd, Ift74, Brpf1, Serpinb7, Flywch1, Ntn4, Rpap3, Hbs1l, Paf1, Zfp267, Axin1,
Id2, Zdhhc24, Unc13a, Rpl7l1, Slc37a2, Ptpn12, Tbl2, Pdk3, Rfesd, Nsrp1, Rpusd3, Psmg2, Cramp1, Pde4b, Cpe, Trim68, Fahd2a, Ly86, Phip, Lmntd1, Tlr9, Tirap, Snph, Eepd1, G3bp2,
Derl2, Tcaim, Cnot1, Slx4ip, Cgref1, Evi5, Senp1, Zfp507, Papolg, Zfp512b, Rab18, Smarcd3, Tapt1, Arhgap22, Hs6st1, Slc22a21, Spata45, Tor1a, Smpdl3b, Hexd, Mrpl18, Dclre1c, Zfp292, Pcolce, Bnip2,
Zfp568, Slfn8, Elf2, Ift20, Capn2, Pcdhgc3, Tshr, Ttc7b, Maea, Rfx7, Bmp7, Dusp8, Eef1b2, Limk1, Miga1, Tmcc2, Trip4, Limk2, Pcf11, Ddx39b, Lrp1, Nfia, Zscan25, Hdac10, Mtfr1l,
Serp2, Atf2, Zfp219, Gfm1, Lrrfip1, Mtmr7, Spata2, Aif1l, Traj52, Mtf1, Rab14, Hycc1, Map3k5, Spata13, C1ql1, Akap9, Plpp1, Chac1, Dcakd, Mrpl40, Spindoc, Kifbp, Eva1c, Mfn2, Plppr2,
Cacul1, Nudt21, Bcl2, Zfp623, Traj11, Sppl3, Crcp, Ddx46, Eno2, Pcsk4, Trpv3, Stxbp5, H2bc4, Atp5f1e, Hdhd5, Snrnp40, Ctnnd1, 2410002F23Rik, Eif3f, Fosl1, Herpud1, Commd9, Pdzk1ip1, Gale, Ankib1,
Olfm2, Nub1, Znhit2, Tmed10, Pam16, Mtfr1, Nvl, Grik3, Hc, Nbn, Tnfrsf13c, Tsen54, Sys1, Lca5, Zfp106, Cdyl2, Gorasp2, Mcu, Ube2e1, Pgm1, Lrfn4, L3hypdh, Gamt, Nthl1, Mt2,
Pex19, Tcp11l2, Atp10d, Trmt44, Pcyox1, Zfp9, Tgfb3, Srsf7, Acadl, Exoc4, Cdk5rap1, Sned1, Utp6, Brca1, BC035044, Kif20a, Hdac8, Gm6658, Arel1, Mterf2, Crebrf, Serpine2, Dstn, Gm20431, Rnps1,
Cpeb3, Commd8, Rph3a, Traj26, Arl2bp, Tcf3, Eci1, Celsr2, Tomm70a, Lsm12, Cox17, Sema7a, Idh3g, Lyz1, Ppp6c, Gfra1, Tpi1, Fbxo30, Fmr1, Znrd2, Suox, Tnfsf10, Mbd6, Ciao2a, Tnrc6a,
Gm37988, Cox18, Marveld1, Capn5, Rev3l, Dnhd1, Kansl1, Ca7, Rmc1, Lrrc73, Pank1, Eif4g2, Pwp2, Ntng2, Cdc37l1, Mrtfb, Scyl2, Anapc7, Map2k1, Rasa1, Sat1, Wipf1, Cmtm4, Polr1f, Pml,
Spred1, Zbtb40, Tbc1d17, Eeig2, Fbrsl1, Zfp729a, Gm11437, Dcaf15, Zbtb35, Ttf1, Ssbp2, Top1mt, Mettl21a, Scaf11, Dyrk1a, Appl1, Stpg1, Slc35g1, Sh3kbp1, Poll, Ssbp1, Zfp950, Psap, Vps4a, Tex22,
Parp8, Strip1, Exosc9, Zbtb3, Map4k5, Or13a28, Hook1, Rps23, Wfdc3, Ndufa5, Stk38, Pds5a, Mtbp, Anapc15, Rmp64, Rorc, Cimap2, Slc37a4, Gnl3, Rnf13, Pfkm, Gpr84, Ifih1, Ndufb7, Hibadh,
Tnni3k, Pkib, H2ac12, Cd22, Trmt6, Rabl2, Maf, Pik3r3, Vipr1, Pigq, Kazald1, Lsm14a, Msh3, Ing4, Repin1, Ier3ip1, Rpl9, Foxn2, Lipa, Pum2, Lad1, Cpsf6, Phlda3, Atp6ap1, Ppp1r13l,
Gipc2, Lrrc24, Taf6, Cs, Casp6, Trnp1, Tmem9b, Bicdl1, Nmt1, Pcbp2, Mesd, Cibar1, Sema4d, Mgat4b, Rassf1, Zbed3, Mrpl52, Traj25, Tmem86a, Psmg1, Gtf3a, Mturn, Rnf168, Zfp51, Tmem9,
Bola3, Sfswap, Zfp82, Iba57, Ppard, Tedc2, Ttc17, Agbl5, Spns1, Zfp619, Rab26, Ctnna1, Arrdc4, Rbm12b1, Utp18, Morn5, Arrdc2, Chpf, Zfyve27, Tmem101, Pak1, Carhsp1, Mrpl47, Arfip2, Krt24,
Med9, Homez, Exd2, Nos2, Tbxas1, Snrnp200, Gemin8, Ccdc88b, Eml4, Gm5113, Hoxd4, Saxo6, Dph7, 2310009B15Rik, Bpnt2, Iglc2, Ms4a5, Rpl27, Npsr1, Atg4c, Serpinb6a, Rpn2, Gpr18, Kcnj8, Slc25a14,
Top2b, Rnf115, Ormdl3, Mettl26, Galnt1, Zc3h11a, Gfra4, Slc33a1, Sertad3, Ctdnep1, Tnpo1, Cryzl1, Ptpn22, Tagap, Adcy7, Efemp2, Marf1, Stard4, Mtrex, H2ac4, Ankrd26, Dars2, Zfat, Mettl5, Dusp6,
Gypc, Kansl3, Lrrc58, Armcx4, Cenph, Cfl1, Ino80e, Ifit1bl2, Acsl4, Oxsm, Smdt1, Bzw2, Usp3, Eef1akmt4, Obi1, Tmem44, Cep120, Ca11, Rbmx, Zfp268, Atp2b2, Snrk, Fbxl5, Pcsk1, 1700010I14Rik,
Cpne5, Zbtb5, P4htm, Traj19, St3gal4, Ccsap, Inka1, Lct, Vamp2, Mri1, Vps52, Ndufa1, Atosb, Sp4, Spire2, Cbr4, Atf5, Kdm5a, Tyw1, Coa5, Nubp2, Tnpo2, Tox4, Tgtp2, Eef1akmt2,
Lnpk, Ncaph, Itfg1, Usb1, Dym, 6430550D23Rik, Slc46a3, Pogz, Cyp21a1, BC051142, Cdhr4, Hes3, Irgq, Csnk1d, Hif1a, Ifi211, Camk2b, Khk, Atp5mj, Zfyve26, Tiprl, Cracdl, Ptma, Vapb, Nicn1,
Cbfb, Sp110, Slc37a1, Lhx9, Birc5, Tmem200b, Tars3, Rngtt, Heatr6, Kat8, Qdpr, Or5k8, Leprot, Ccdc186, Scg2, BC053393, Pdcd6, Ocstamp, Taf11, Fcf1, Phf11, Nop14, Cd86, Pmf1, Ankrd35,
Senp7, Zeb2, Snrnp35, Ndufs4, Ark2n, Zswim8, Klc2, Arhgef39, Poglut3, Hemk1, Lrrc20, Cped1, Pfas, Emc10, Cul7, Resf1, Ppm1d, Bpnt1, Tmem219, Rab29, Atp8b4, Shisa9, Cep131, Dtymk, Gm20441,
Polr3gl, Pkmyt1, Dnah11, Slx4, Snupn, Mcm4, Rnf121, Smad5, Taf7, Mafk, Ankrd45, Eif2ak2, Zfp748, Tgfbr2, Laptm4b, Gfod2, Pes1, Ccdc127, Elovl7, Vma21, Ldlrad4, Zdhhc1, Iglj3p, Tmpo, Tcp1,
Xpo1, Cd320, Itga2b, Dnajc3, Crlf2, Mettl15, Arhgef7, Eif2ak4, Icam5, Igfbp7, Ercc6, Ttc14, Lrrc27, Slc61a1, Srd5a3, Eef1a1, Tbc1d23, Hnrnph2, Etfrf1, Nfkbil1, Mnt, Hbp1, Abi3, Pigx, Zswim9,
Mrrf, Nckap1l, AA474408, Cxcl10, Nmral1, Zfp120, Tssk3, Rab39b, Syn2, Cnep1r1, Mcm10, Pkp3, Sod2, Yif1a, Agfg2, Ccdc30, Chmp5, Oas1a, Dram2, Dennd10, Gmppb, Ulbp1, Cdc25a, Magt1, Sfr1,
Fip1l1, Vps13d, Fam53c, Sesn2, Il6st, Mtnd5, Kansl2, Klhdc8b, H2ac8, Fzd7, Bloc1s5, Kmt2b, Arl5b, Pax9, Fig4, Vps13b, Phkb, Btbd19, Supt4a, 2810408A11Rik, Kmt5c, Uba3, Dnajc7, Uqcrc2, Agpat1,
Yju2b, Tmem167, Rnft1, Pyroxd1, Shc1, Trabd, Zfp235, Peak1, Syce2, Zfp961, Cyp7b1, Rgs9, Pde6d, Wdr74, Gast, Col7a1, Dnmt3a, Iglj3, Ankrd6, Tubgcp6, Ube2o, Pafah1b2, Gne, Bckdha, Cd47,
Taf1a, Rapsn, Cisd1, Cxcl17, Nebl, Pdgfa, Isoc2b, Ect2, Clec4e, Shmt1, Uvssa, Nek3, Cybc1, Stx17, Anxa6, Khdc4, 9130230L23Rik, Yars1, Trim13, Ppp1r12b, Rhbdd1, Hexb, Tlcd2, Smchd1, Slfn3,
Gm29394, Pde4dip, C030005K15Rik, Trappc11, Rce1, Pkn3, Poli, Mnat1, Zfp879, Acap3, Cdk19, Serpina3g, Smarcb1, Farp2, Per3, Mmgt2, Aff1, Cd83, Elmo2, Uchl3, Nyap1, Parp4, Kctd9, Otud6b, Eps15l1
